Organism: Homo sapiens
Source: miEAA, NPInter precursor

microRNAs (5):
- hsa-mir-122
- hsa-mir-148a
- hsa-mir-148b
- hsa-mir-30c-1
- hsa-mir-411

microRNA set: MIR10A
